nitrite transmembrane transporter activity
Pseudomonas aeruginosa PAO1, Gene Ontology annotations

Enables the transfer of nitrite (NO2-) ions from one side of a membrane to the other.

Identifier: GO:0015113
Parent terms: is a transmembrane transporter activity
Aspect: molecular function
Evidence codes: IEA electronic annotation

Genes annotated directly (2):
- nasA (nitrate transporter): enables, IEA
- narK2 (nitrite extrusion protein 2): enables, IEA
